Organism: Caenorhabditis elegans
Source: WormEnrichr library Coexpression Predicted GO Cellular Component 2018
Set type: genes predicted for the term from their co-expression with genes already linked to it

Genes (30):
- act-2 (Actin-2)
- apc-11 (Anaphase-promoting complex subunit 11)
- bub-3 (Mitotic checkpoint protein bub-3)
- bud-31 (Protein BUD31 homolog)
- cdk-1 (Cyclin-dependent kinase 1)
- crn-1 (Flap endonuclease 1)
- cyb-1 (G2/mitotic-specific cyclin-B1)
- dnj-23 (J domain-containing protein)
- dscc-1 (Sister chromatid cohesion protein DCC1)
- efl-1 (E2F/DP family winged-helix DNA-binding domain-containing protein)
- F56F11.4 (AAA+ ATPase domain-containing protein)
- hel-1 (Spliceosome RNA helicase DDX39B homolog)
- lin-37 (uncharacterized protein)
- lin-53 (putative histone-binding protein lin-53)
- lin-54 (CRC domain-containing protein;Protein lin-54)
- mdf-2 (HORMA domain-containing protein;Mitotic spindle assembly checkpoint protein MAD2A)
- mei-1 (Meiotic spindle formation protein mei-1)
- mis-12 (uncharacterized protein)
- mrg-1 (Mortality factor related protein 1)
- pcn-1 (Proliferating cell nuclear antigen)
- pmlr-1 (FHA domain-containing protein)
- ran-1 (GTP-binding nuclear protein ran-1)
- rfc-3 (Replication factor C subunit 3)
- rtfo-1 (RNA polymerase-associated protein RTF1 homolog)
- ska-1 (SKA complex subunit 1)
- ssup-72 (RNA polymerase II subunit A C-terminal domain phosphatase ssup-72)
- sut-6 (FHA domain-containing protein)
- T19H12.2 (Acidic leucine-rich nuclear phosphoprotein 32-related protein 2)
- tsp-12 (Tetraspanin-12)
- zen-4 (Kinesin-like protein)

Set: DNA-directed RNA polymerase II, holoenzyme (GO:0016591)
